Gene list: 2-morpholin-4-yl-6-thianthren-1-yl-pyran-4-one
Species: Homo sapiens
Database: Harmonizome dataset CTD Gene-Chemical Interactions
Link: http://ctdbase.org/detail.go?type=chem&acc=C495818
Set type: chemical
Association: gene-chemical associations by manual literature curation
Measurement: association by literature curation

Genes (22):
ATM, CASP7, CCND1, CDKN1A, CHEK1, CHEK2, EIF4E, EIF4EBP1, FAS, GSK3B, H2AX, IGF1, INS, PARP1, PRKAA1, PRKAA2, PRKDC, RRM2, SMC1A, SQSTM1, TP53, TRIM28
